Organism: Homo sapiens
Source: miEAA, miRWalk Organs mature

microRNAs (2):
hsa-miR-1-3p, hsa-miR-126-3p

microRNA set: Heart Ventricles
